Pathway: Cystinosis, Ocular Nonnephropathic
Species: Rattus norvegicus
Database: PathWhiz, Enrichment Map gene sets
Identifier: PW000699
Note: members projected from human orthologs

Genes (8):
Cars1 Cdo1 Cth Ctns Gclc Gclm Got1 Mpst
